GO term: carbohydrate catabolic process
Species: Saccharomyces cerevisiae S288C
Database: Gene Ontology annotations
Description: The chemical reactions and pathways resulting in the breakdown of carbohydrates, any of a group of organic compounds based of the general formula Cx(H2O)y.
Identifier: GO:0016052
Synonyms: carbohydrate breakdown; carbohydrate catabolism; carbohydrate degradation; catabolic carbohydrate metabolic process; catabolic carbohydrate metabolism
Parent terms: is a carbohydrate metabolic process; is a catabolic process
Child terms with annotated genes: polysaccharide catabolic process (20); glycolytic process (25); oligosaccharide catabolic process (13); alditol catabolic process (8); monosaccharide catabolic process (48)
Aspect: biological process
Evidence codes: IEA electronic annotation

Genes annotated directly (2):
- DCW1 (putative mannan endo-1,6-alpha-mannosidase): involved in, IEA
- DFG5 (putative mannan endo-1,6-alpha-mannosidase): involved in, IEA

Further genes annotated to more specific terms (89):
- YPR1 (trifunctional aldehyde reductase/carbonyl reductase (NADPH)/glucose 1-dehydrogenase (NADP(+)) YPR1)
- TDH3 (glyceraldehyde-3-phosphate dehydrogenase (phosphorylating) TDH3)
- PGI1 (glucose-6-phosphate isomerase)
- TDH2 (glyceraldehyde-3-phosphate dehydrogenase (phosphorylating) TDH2)
- ERR3 (phosphopyruvate hydratase ERR3)
- FBA1 (fructose-bisphosphate aldolase FBA1)
- ALD5 (aldehyde dehydrogenase (NAD(P)(+)) ALD5)
- PGU1 (endo-polygalacturonase)
- FBP1 (fructose 1,6-bisphosphate 1-phosphatase)
- IMA5 (oligo-1,6-glucosidase IMA5)
- PGK1 (phosphoglycerate kinase)
- GPM1 (phosphoglycerate mutase GPM1)
- ENO2 (phosphopyruvate hydratase ENO2)
- PMI40 (mannose-6-phosphate isomerase PMI40)
- GDB1 (bifunctional 4-alpha-glucanotransferase/amylo-alpha-1,6-glucosidase)
- GCY1 (glycerol 2-dehydrogenase (NADP(+)) GCY1)
- SGA1 (glucan 1,4-alpha-glucosidase)
- ADH5 (alcohol dehydrogenase ADH5)
- ADH3 (alcohol dehydrogenase ADH3)
- GLK1 (glucokinase)
- ATH1 (alpha,alpha-trehalase ATH1)
- ADH2 (alcohol dehydrogenase ADH2)
- ATG2 (Atg2p)
- HXK1 (hexokinase 1)
- IMA1 (oligo-1,6-glucosidase IMA1)
- ERR1 (phosphopyruvate hydratase ERR1)
- EXG1 (glucan 1,3-beta-glucosidase)
- DAK1 (dihydroxyacetone kinase)
- ATG45 (Atg45p)
- XKS1 (xylulokinase)
- GPH1 (glycogen phosphorylase)
- RBK1 (putative ribokinase)
- HXK2 (hexokinase 2)
- ERR2 (phosphopyruvate hydratase ERR2)
- IMA3 (oligo-1,6-glucosidase IMA3)
- SUC2 (beta-fructofuranosidase SUC2)
- PFK2 (6-phosphofructokinase subunit beta)
- ATG12 (Atg12p)
- ATG18 (phosphoinositide binding protein ATG18)
- HSV2 (phosphatidylinositol-3,5-bisphosphate binding protein HSV2)
- ADH1 (alcohol dehydrogenase ADH1)
- PDC5 (indolepyruvate decarboxylase 5)
- SOR2 (L-iditol 2-dehydrogenase SOR2)
- MAL11 (alpha-glucoside permease)
- TPI1 (triose-phosphate isomerase TPI1)
- MAL32 (alpha-glucosidase MAL32)
- DAK2 (dihydroxyacetone kinase)
- IMA2 (oligo-1,6-glucosidase IMA2)
- ATG21 (Atg21p)
- SOR1 (L-iditol 2-dehydrogenase SOR1)
- EGH1 (hydrolase)
- PYK2 (pyruvate kinase PYK2)
- GAL1 (galactokinase)
- PGM1 (phosphoglucomutase PGM1)
- ALD2 (aldehyde dehydrogenase (NAD(+)) ALD2)
- YHR210C (aldose 1-epimerase superfamily protein)
- GUP1 (O-acyltransferase)
- GPM3 (phosphoglycerate mutase family protein GPM3)
- SPR1 (glucan 1,3-beta-glucosidase)
- IMA4 (oligo-1,6-glucosidase IMA4)
- NTH2 (alpha,alpha-trehalase NTH2)
- SNX4 (Snx4p)
- GUT1 (glycerol kinase)
- PFK1 (6-phosphofructokinase subunit alpha)
- ALD4 (aldehyde dehydrogenase (NADP(+)) ALD4)
- ALD6 (aldehyde dehydrogenase (NADP(+)) ALD6)
- TDH1 (glyceraldehyde-3-phosphate dehydrogenase (phosphorylating) TDH1)
- ADH4 (alcohol dehydrogenase ADH4)
- NTH1 (alpha,alpha-trehalase NTH1)
- YNR071C (aldose 1-epimerase superfamily protein)
- GPM2 (phosphoglycerate mutase family protein GPM2)
- GRE3 (trifunctional aldehyde reductase/xylose reductase/glucose 1-dehydrogenase (NADP(+)))
- YJR096W (aldo-keto reductase superfamily protein)
- PGM2 (phosphoglucomutase PGM2)
- GUT2 (glycerol-3-phosphate dehydrogenase)
- MRX18 (17-beta-hydroxysteroid dehydrogenase-like protein)
- ENO1 (phosphopyruvate hydratase ENO1)
- EXG2 (glucan exo-1,3-beta-glucosidase)
- PDC1 (indolepyruvate decarboxylase 1)
- GAL10 (bifunctional UDP-glucose 4-epimerase/aldose 1-epimerase)
- MAL12 (alpha-glucosidase MAL12)
- RBH2 (Rbh2p)
- PDC6 (indolepyruvate decarboxylase 6)
- ATG3 (Atg3p)
- EMI2 (putative glucokinase)
- AMS1 (alpha-mannosidase)
- NGK1 (hexokinase)
- GAL7 (UDP-glucose:hexose-1-phosphate uridylyltransferase)
- CDC19 (pyruvate kinase CDC19)
